Organism: Homo sapiens
Source: Orphanet rare diseases and associated genes

Associated genes (1):
- SACS (sacsin molecular chaperone): disease-causing germline mutation(s), PMID:20301432

Disease: Autosomal recessive spastic ataxia of Charlevoix-Saguenay
A rare neurodegenerative disorder characterized by early-onset cerebellar ataxia, a pyramidal syndrome and peripheral neuropathy.
Identifier: ORPHA:98
Parent terms: is a Autosomal recessive spastic ataxia
